Organism: Homo sapiens
Source: ChEA3 tissue library, circulatory
Content: genes co-expressed with the factor in samples of this tissue

Co-expressed genes (300):
FAM171A2, ZNF775, TMEM121, ZDHHC1, PPP1R37, SLC33A2, ZNF579, AC018755.16, NME3, EXD3, ZNF524, CTXN1, BORCS6, CLEC4GP1, TRMT2A, SGSM2, HSD11B1L, FAM167B, EVA1B, RNF208, OPRL1, MCRIP1, JMJD7, RP11-599B13.6, ACSF2,
TMEM240, ZBTB45, VPS37D, ANO8, LRRC20, AC129492.1, SAXO4, PAOX, FAAP100, DLG4, TTC36, HCFC1R1, TRIM46, SELENOO, HSD17B1, RP11-302M6.4, GAMT, ABHD8, PCSK4, CBARP, RFNG, HSD17B1P1, FAM3D, TPGS1, TCF15,
RP11-178C3.8, CTD-2135J3.4, ALKBH4, PHOSPHO1, CERS1, PIGQ, DNASE1L2, GNB3, MMP25, F8A2, TSPEAR, RP11-34P13.15, TOR4A, NEURL4, CCDC106, ZNF219, KRT19, FBXL9P, OXLD1, RP11-290H9.2, B3GALT6, ABHD17A, SAMD10, GPAA1P1, C19orf81,
RHPN1, CMTM1, WDR24, SHARPIN, NPDC1, CHAD, TBC1D3, AK1, IGSF23, ZNF428, SLC45A1, ALOX12, PGLS, GJD3, CCDC85B, EFNA4, DUSP8P5, UBTD1, CTU1, TRIM74, GNRHR2P1, DUX4L50, DNAJC4, HOXB8, KLC4,
NYAP1, MIR1199, CDC42EP5, RGS19, MINK1, LMTK3, APBA3, CTA-963H5.5, SGSM3, RP11-34P13.16, HBQ1, GALK1, RP11-100G15.7, BTBD2, TMUB2, MGAT5B, TRPV4, ENGASE, ROM1, CHMP6, PPP1R35, ZNF575, TMEM175, TEPSIN, P3H3,
TMEM129, CYB5D2, FBXW9, CCDC61, MPND, ACBD4, ANKRD13B, C17orf67, ZNHIT2, MVB12A, PWWP2B, TACSTD2, EPOR, ADAMTS13, PTOV1, OGFOD2, ANTKMT, EVI5L, TMX2-CTNND1, SNCG, HAGHL, WBP1, VPS9D1, TRAPPC5, MYPOP,
LOC440461, HEXIM2, ZNF444, RP11-887P2.3, ABCG4, THAP7, DENND6B, TSNAXIP1, MAPK12, TBC1D3D, FAM53A, PEX11G, PLXNB3, TMEM79, ZDHHC24, ZNF653, MARCHF2, ZBTB17, TMEM150A, VILL, TMEM161A, IMPDH1P10, FDXR, SIGIRR, TMCC2,
KIAA2013, CARD9, ARRDC1, HYAL3, RP11-235E17.2, PIAS4, BORCS8-MEF2B, SSBP4, IRF2BP1, SCNN1D, RP11-262H14.5, ZNF513, DNAAF19, URAHP, GPS1, LRRC75B, CDH24, FOXA1, ZNF837, SLC9A5, ZNF341, RP13-128O4.3, OSBPL7, AC004754.3, TCEA2,
CEL, INO80B, FOXO6, CPTP, FBF1, SSR4P1, P3H4, NAT14, SMIM29, HSD17B8, IDUA, ST6GALNAC4, NR2F6, MXD4, ZNF446, BBC3, RP11-565P22.6, MYL6B, ZGLP1, IQSEC3P1, CCDC188, GPR162, CCDC183, ZNF580, ZNF358,
SLC4A11, AC002398.9, KLHDC9, MOB2, SCRN2, PVRIG2P, KIF28P, CACFD1, PIGZ, CPSF1, ZNF76, TMEM94, GDF1, TRABD, SHC2, CDK2AP2P2, GIPC1, ALKBH7, ACAP3, POLL, NMRAL1, LRFN3, SLC26A11, GOLGA8O, HEXD,
PLPPR3, UCN, PLCD3, KANK3, RP11-460N20.3, TBC1D22A, TMEM25, SGSH, MIEF2, ANKRD23, TUBG2, AC145212.1, ZNF205, ZFTRAF1, RGS11, SPHK2, ZNF581, NLGN2, RP11-540D14.8, FBXL8, FZR1, MOSPD3, ABHD16B, CLDN15, TMEM187,
ADAT3, NDUFS8, FAM89B, PRKAR1B, EFNA3, GLI4, PPP1R3F, CTB-50L17.10, SPPL2B, ZNF526, MADCAM1, MPST, PNPLA6, FASTK, OR10AC1, SPACDR, PRR7, ZDHHC8, SYCE1L, FBXL19, AMDHD2, PCDHGC4, ARL2, HSPA12B, GGN

Transcription factor: ZNF771 (zinc finger protein 771)
